# PMC10937391__F9

Organism: Homo sapiens
Source: Harmonizome dataset PFOCR Pathway Figure Associations 2024
Set type: pathway
Association: protein-pathway associations extracted from figures in published literature
Measurement: association by literature curation

Hypotheses on the mechanistical/functional involvement of each microRNA and its potential mRNA targets on OPC differentiation (Pathway Figure Optical Character Recognition, )

Genes (19):
- AKAP13 (A-kinase anchoring protein 13)
- BNIP3 (BCL2 interacting protein 3)
- CCND1 (cyclin D1)
- CPE (carboxypeptidase E)
- CPEB1 (cytoplasmic polyadenylation element binding protein 1)
- ELMO1 (engulfment and cell motility 1)
- FYN (FYN proto-oncogene, Src family tyrosine kinase)
- JUN (Jun proto-oncogene, AP-1 transcription factor subunit)
- MBP (myelin basic protein)
- MYRF (myelin regulatory factor)
- PAK1 (p21 (RAC1) activated kinase 1)
- PLP1 (proteolipid protein 1)
- PTEN (phosphatase and tensin homolog)
- RAB10 (RAB10, member RAS oncogene family)
- RAC1 (Rac family small GTPase 1)
- RHEB (Ras homolog, mTORC1 binding)
- RHOA (ras homolog family member A)
- RRAS2 (RAS related 2)
- TAC1 (tachykinin precursor 1)

Study: PMC10937391
Link: https://pfocr.wikipathways.org/figures/PMC10937391__F9.html
